Organism: Macaca mulatta
Source: Gene Ontology annotations
Aspect: biological process
Evidence codes: IEA electronic annotation

Genes annotated directly (1):
- CYGB (cytoglobin): involved in, IEA

GO term: nitric oxide catabolic process
The chemical reactions and pathways resulting in the breakdown of nitric oxide, nitrogen monoxide (NO), a colorless gas only slightly soluble in water.
Identifier: GO:0046210
Synonyms: nitric oxide breakdown; nitric oxide catabolism; nitric oxide degradation
Parent terms: is a catabolic process; is a nitric oxide metabolic process
